Structure: telencephalon dura mater
Species: Mus musculus
Database: Alliance of Genome Resources curated wild-type expression
Identifier: EMAPA:17776
Parent terms: is a forebrain dura mater; part of telencephalon meninges
Aspect: anatomical structure

Genes expressed here (4):
- Cemip (cell migration inducing protein, hyaluronan binding): (TS23, RNA in situ) PMID:21267068
- Esrra (estrogen related receptor, alpha): (TS21, RNA in situ) PMID:9256346
- Gpx7 (glutathione peroxidase 7): (TS23, RNA in situ) PMID:21267068
- Ric8a (RIC8 guanine nucleotide exchange factor A): (TS22, immunohistochemistry) PMID:29380551
